gfra2
Homo sapiens, Harmonizome dataset GeneRIF Biological Term Annotations

GDNF family receptor alpha 2. Glial cell line-derived neurotrophic factor (GDNF) and neurturin (NTN) are two structurally related, potent neurotrophic factors that play key roles in the control of neuron survival and differentiation. The protein encoded by this gene is a member of the GDNF receptor family. It is a glycosylphosphatidylinositol(GPI)-linked cell surface receptor for both GDNF and NTN, and mediates activation of the RET tyrosine kinase receptor. This encoded protein acts preferentially as a receptor for NTN compared to its other family member, GDNF family receptor alpha 1. This gene is a candidate gene for RET-associated diseases. Multiple transcript variants encoding different isoforms have been found for this gene. [provided by RefSeq, Sep 2009] (NCBI Entrez Gene Database, 2675)

Set type: biological term
Association: gene-biological term associations from literature-supported statements describing functions of genes
Measurement: association by literature curation

Genes (3):
- GFRA1 (GDNF family receptor alpha 1)
- GFRA2 (GDNF family receptor alpha 2)
- RET (ret proto-oncogene)
